Organism: Mus musculus
Source: miEAA, miRPathDB GO Biological process mature

microRNAs (10):
mmu-miR-201-5p, mmu-miR-1960, mmu-miR-148a-3p, mmu-miR-125b-2-3p, mmu-miR-152-3p, mmu-miR-148b-3p, mmu-miR-466n-3p, mmu-miR-1b-5p, mmu-miR-501-5p, mmu-miR-669m-3p

microRNA set: regulation of cartilage development
